microRNA set: positive regulation of ovulation (GO:0060279)
Species: Mus musculus
Database: miEAA, GO Annotations indirect mature

microRNAs (21):
mmu-miR-1192 mmu-miR-1264-3p mmu-miR-19b-3p mmu-miR-298-5p mmu-miR-301b-3p mmu-miR-30a-5p mmu-miR-329-3p mmu-miR-340-5p mmu-miR-344d-3p mmu-miR-344e-3p mmu-miR-362-3p mmu-miR-410-3p mmu-miR-466f-3p mmu-miR-466i-3p mmu-miR-466m-3p mmu-miR-466o-3p mmu-miR-495-3p mmu-miR-503-5p mmu-miR-543-3p mmu-miR-759 mmu-miR-9-5p
